spliceosomal snRNP complex
Homo sapiens, Harmonizome dataset GO Cellular Component Annotations 2025

A ribonucleoprotein complex involved in formation of the spliceosome and composed of one or more snRNA and multiple protein components. (Gene Ontology, GO_0097525)

Link: http://amigo.geneontology.org/amigo/term/GO:0097525
Set type: cellular component
Association: gene-cellular component associations from curated gene annotations
Measurement: association by literature curation

Genes (57):
- AAR2 (AAR2 splicing factor)
- BUD13 (BUD13 spliceosome associated protein)
- CD2BP2 (CD2 cytoplasmic tail binding protein 2)
- DDX23 (DEAD-box helicase 23)
- DDX39B (DExD-box helicase 39B)
- DDX46 (DEAD-box helicase 46)
- HTATSF1 (HIV-1 Tat specific factor 1)
- LSM2 (LSM2 homolog, U6 small nuclear RNA and mRNA degradation associated)
- LSM3 (LSM3 homolog, U6 small nuclear RNA and mRNA degradation associated)
- LSM4 (LSM4 homolog, U6 small nuclear RNA and mRNA degradation associated)
- LSM5 (LSM5 homolog, U6 small nuclear RNA and mRNA degradation associated)
- LSM6 (LSM6 homolog, U6 small nuclear RNA and mRNA degradation associated)
- LSM7 (LSM7 homolog, U6 small nuclear RNA and mRNA degradation associated)
- LSM8 (LSM8 homolog, U6 small nuclear RNA associated)
- LUC7L (LUC7 like)
- LUC7L2 (LUC7 like 2, pre-mRNA splicing factor)
- LUC7L3 (LUC7 like 3 pre-mRNA splicing factor)
- PHF5A (PHD finger protein 5A)
- PPIH (peptidylprolyl isomerase H)
- PRPF18 (pre-mRNA processing factor 18)
- PRPF31 (pre-mRNA processing factor 31)
- PRPF39 (pre-mRNA processing factor 39)
- PRPF4 (pre-mRNA splicing tri-snRNP complex factor PRPF4)
- PRPF40A (pre-mRNA processing factor 40A)
- PRPF40B (pre-mRNA processing factor 40B)
- PRPF6 (pre-mRNA processing factor 6)
- PRPF8 (pre-mRNA processing factor 8)
- RBMX2 (RNA binding motif protein X-linked 2)
- SART3 (spliceosome associated factor 3, U4/U6 recycling protein)
- SF3A1 (splicing factor 3a subunit 1)
- SF3A2 (splicing factor 3a subunit 2)
- SF3A3 (splicing factor 3a subunit 3)
- SF3B1 (splicing factor 3b subunit 1)
- SF3B2 (splicing factor 3b subunit 2)
- SF3B3 (splicing factor 3b subunit 3)
- SF3B4 (splicing factor 3b subunit 4)
- SF3B5 (splicing factor 3b subunit 5)
- SF3B6 (splicing factor 3b subunit 6)
- SNIP1 (Smad nuclear interacting protein 1)
- SNRNP200 (small nuclear ribonucleoprotein U5 subunit 200)
- SNRNP40 (small nuclear ribonucleoprotein U5 subunit 40)
- SNRNP70 (small nuclear ribonucleoprotein U1 subunit 70)
- SNRPA (small nuclear ribonucleoprotein polypeptide A)
- SNRPA1 (small nuclear ribonucleoprotein polypeptide A')
- SNRPB (small nuclear ribonucleoprotein polypeptides B and B1)
- SNRPB2 (small nuclear ribonucleoprotein polypeptide B2)
- SNRPC (small nuclear ribonucleoprotein polypeptide C)
- SNRPD2 (small nuclear ribonucleoprotein D2 polypeptide)
- SNRPD3 (small nuclear ribonucleoprotein D3 polypeptide)
- SNRPE (small nuclear ribonucleoprotein polypeptide E)
- SNRPF (small nuclear ribonucleoprotein polypeptide F)
- SNRPG (small nuclear ribonucleoprotein polypeptide G)
- SNRPN (small nuclear ribonucleoprotein polypeptide N)
- SNU13 (small nuclear ribonucleoprotein 13)
- TSSC4 (tumor suppressing subtransferable candidate 4)
- TXNL4A (thioredoxin like 4A)
- TXNL4B (thioredoxin like 4B)
